Organism: Rattus norvegicus
Source: Rat Genome Database Pathway Ontology annotations
Evidence codes: ISO sequence orthology

Genes annotated directly: ISO from SMPDB (30):
- Atp1a3 (ATPase Na+/K+ transporting subunit alpha 3)
- Adra1a (adrenoceptor alpha 1A)
- Chrnb2 (cholinergic receptor nicotinic beta 2 subunit)
- Cacna1a (calcium voltage-gated channel subunit alpha1 A)
- Atp1a2 (ATPase Na+/K+ transporting subunit alpha 2)
- Htr1a (5-hydroxytryptamine receptor 1A)
- Kcnip2 (potassium voltage-gated channel interacting protein 2)
- Pcsk2 (proprotein convertase subtilisin/kexin type 2)
- Slc6a2 (solute carrier family 6 member 2)
- Kcnd2 (potassium voltage-gated channel subfamily D member 2)
- Pomc (proopiomelanocortin)
- Drd1 (dopamine receptor D1)
- Fxyd2 (FXYD domain-containing ion transport regulator 2)
- Atp1b2 (ATPase Na+/K+ transporting subunit beta 2)
- Scn1b (sodium voltage-gated channel beta subunit 1)
- Atp1b3 (ATPase Na+/K+ transporting subunit beta 3)
- Atp1b1 (ATPase Na+/K+ transporting subunit beta 1)
- Atp1b4 (ATPase Na+/K+ transporting family member beta 4)
- Chrna4 (cholinergic receptor nicotinic alpha 4 subunit)
- Grin1 (glutamate ionotropic receptor NMDA type subunit 1)
- Scn10a (sodium voltage-gated channel alpha subunit 10)
- Grin3a (glutamate ionotropic receptor NMDA type subunit 3A)
- Grin2a (glutamate ionotropic receptor NMDA type subunit 2A)
- Atp1a4 (ATPase Na+/K+ transporting subunit alpha 4)
- Cacnb1 (calcium voltage-gated channel auxiliary subunit beta 1)
- Slc6a4 (solute carrier family 6 member 4)
- Slc6a3 (solute carrier family 6 member 3)
- Atp1a1 (ATPase Na+/K+ transporting subunit alpha 1)
- Cacna2d2 (calcium voltage-gated channel auxiliary subunit alpha2delta 2)
- Oprm1 (opioid receptor, mu 1)

Pathway: pentazocine pharmacodynamics pathway
The pathway of pentazocine-target interaction and of the biochemical or physiological responses to drug. Pentazocine is an opioid analgesic used to treat moderate to more severe pain. Genetic variations can cause differences in the response of the organism to the drug.
Identifier: PW:0001887
Parent terms: is a pentazocine drug pathway
